Factor: STAT1 (signal transducer and activator of transcription 1) (part 5 of 9)
Species: Homo sapiens
Database: GTRD 20.06
Method: at least one ChIP-seq meta-cluster of the factor in the promoter, -1000 to +100 bp from the transcription start site

Bound genes, continued:
ENSG00000279590, TMCO2, AC099811.5, KLLN, ENSG00000250343, RNY3P11, ENSG00000219159, FDX1, CTNNA3, SFR1, AKR7A2, ZNF276-AS1, RN7SL401P, NHLH1, PLA2G4A, LINC02809, ENSG00000250656, ENSG00000228499, VANGL2, BACE2, ENSG00000259296, CTIF, ENSG00000187988, AAK1, SARS1,
PSMD5, ACTR3, HEPACAM2, DIPK1C, CXXC5, ENSG00000266981, TBC1D12, LINC01350, CENPW, AL731577.2, MAP3K9, AL591222.1, F2R, VAX2, AP001189.5, CNIH3, PPEF1, HOMER2, NLRP4, ENSG00000231909, EIF4G1, ENSG00000225675, DDX39B-AS1, FAM161A, ENSG00000223635,
CRYGN, PPAN-P2RY11, JPH2, LINC02608, TBX20, PELI3, OTOF, MZT2A, LRTM1, NTAN1, AKAP10, ENSG00000280671, ENSG00000198106, MAFK, HTR5A, AC104184.1, AC018761.4, DDR1, TUBGCP3, ATL2, EIF2A, CNNM3, XIRP2, ENSG00000231770, LINC01623,
ENSG00000276214, RNU6-696P, PDCD5, PCMTD1, ENSG00000231922, PANK1-AS1, LINC01317, ENSG00000275069, CFAP58, ENSG00000255541, TSG101, DGAT2, MIR4664, FAM107B, HBEGF, TET2, ENSG00000233871, AL049597.2, GSK3B, NOP9, ENSG00000250971, BCRP2, KYAT1, LHB, ENSG00000228340,
RASSF4, ENSG00000279236, LMO7, WDR87, AL133346.1, DHX9, SCARB2, NUAK1, COPS3, TM4SF19-AS1, RAD54L, AC016773.1, ENSG00000228776, ORC2, PRKCQ-AS1, CCDC88C-DT, AC090617.1, GATAD2A, SP140, IL13RA1, SBF1, RPA3, BRSK1, LINC01503, DNTTIP1,
ENSG00000267287, CTH, AL392046.1, AC120024.1, DRC5, ENSG00000279613, MTND4LP22, FZD9, GALM, ENSG00000278928, STEAP1, CCNG1, KLHL14, SIMC1, SCML4, RLN3, CLPTM1L, AC093802.2, AC010201.1, NOD1, AC092944.1, ENSG00000235695, ENSG00000229143, SOD1, LY6G6D,
RUVBL2, ENSG00000267797, ZNF329, PLPPR5-AS1, SNRPB, NCOR1, GAREM1, CARD14, ZFHX3-AS1, CFAP20DC, KBTBD8, ENSG00000260156, XYLB, MIR3667HG, GAS2L3, LINC03070, LINC01741, PPP3CA-DT, PRDM10-DT, ENSG00000219993, ENSG00000213888, MIR4677, NR2C2, ENSG00000265415, CAMK1D,
TSHR, HIP1R, EPPIN-WFDC6, PGGHG, AMACR, FHAD1, ITK, ENSG00000259354, HMGN1P15, MAP4, LOC124902847, H2AC4, MIR4259, ENSG00000271013, ZBTB40, FAM156A, MIR4701, CKAP5, S100A13, PCNAP4, IFI6, PTP4A2, DDX59-AS1, OR8I2, AK4,
EEF1D, ENSG00000275381, PIGP, FGF14-AS2, MIR3928, WHR1, NSMCE1-DT, BPIFB1, ENSG00000272853, QDPR, SMAP2, TNF, ST7-AS1, ENSG00000218713, CYLD-AS1, AL589739.1, ENSG00000269978, ERGIC1, CT62, IL10RA, ENSG00000283623, BMP5, GTF2H5, SALRNA3, ZFTRAF1,
CST6, RNU6-1020P, ALDH4A1, MCM5, DNAJC9-AS1, TMEM184A, TTC17, RNU5E-4P, NOXA1, IL18, TSLIG2, KIF2A, CNTN1, FOXD1, LYPD3, SF3B4, PRPF3, ENSG00000232528, ENSG00000259753, CERS5, LOC105374901, BORA, GRIN2B, AC025300.1, ENSG00000266950,
ZNF217, RNU6-684P, MIR5094, ENSG00000259943, SCD, ENSG00000253455, ATP10D, NRARP, LINC02683, RAB33A, CCDC63, RN7SL404P, MRNIP-DT, IGLV3-21, LPIN2, NEAT1, POFUT1, ZGPAT, GLI4, PTH1R, DMTN, SLC7A8, MT1M, LOC102724023, ENSG00000201533,
ENSG00000250600, FAAH, ACTL6A, AC024575.1, ENSG00000180189, SLC1A3, TEX35, COG3, ENSG00000237753, ENSG00000272277, ENSG00000260451, NONO, CCL13, RPS27P5, CACNA1B-AS2, ENSG00000226068, PITPNA, PCNX3, RN7SL320P, SOCS4, ENSG00000230997, SUSD1, AC090993.1, ENSG00000270136, ENSG00000215447,
MTUS1, MIR4531, SLC22A2, MIR4774, ENSG00000258101, UBA6-DT, NDUFS6, INTS12, AL358452.1, OOEPP2, CPE, CPAP, ECHDC1, ENSG00000249540, PTEN, SLC35F6, MTHFD2, ENSG00000227262, MIR1207, USP8, CEBPA, ENSG00000230658, RASIP1, RPS26, ENSG00000248334,
NAB1, SDAD1P1, MOGS, DENR, OR11H6, SPOCD1, GSK3A, CAMK2N2, PAQR7, ZAR1L, ATXN7L2, DCST2, PTPRB, ENTR1, LOC100131496, ENSG00000229068, HYAL1, ENSG00000255045, TRMT10C, NUP50, LINC01913, TASP1, ELOVL6, ENSG00000169093, BCL10,
CCNG1P1, PRUNE2, DACH1, RNU5E-10P, MFRP, CTSZ, SUPV3L1, AC005041.3, VCL, ZNF765, IQANK1, ENSG00000255508, WNT9B, H3C13, TAF15, GLI2, PLXNA1, ENSG00000225407, ENSG00000279431, DBI, TIMM22, MYBPC2, AP000962.1, LOC102724877, METTL4,
ZDHHC23, COPS8-DT, IRF7, TNFSF12, UTP23, LOC102723305, ZNF169, LOC154449, BTN2A1, MIR3164, RHAG, AC004946.1, LOC105370941, TRAJ54, RASA1, ZNF704, ENSG00000227968, NELFE, CCM2L, SPNS3, WDR70, ENSG00000247317, KLHL25P1, PYGB, ENSG00000267654,
SERPINB10, AC027644.3, CNTD1, TTC21B, ENSG00000233575, GUCY2D, CDKL4, COQ7-DT, ZBTB34, CAT, TMEM51, GLP1R, GINS3, ASPHD2, AC026992.1, CLDN12, OBP2A, PTPN6, ZNF92, CDCA2, RNU7-153P, AC084882.1, ENSG00000232736, TMEM37, HECTD2,
TCF19, ARV1, PROS1, RPS16, RAB42, RN7SL571P, AC145207.2, ENSG00000253894, AGAP1, TENM3, POLR3K, ENSG00000259269, PAXIP1-DT, BBS7, LOC105372832, LINC00477, RN7SL827P, BAG2, SCYL3, MECOM, TMEM80, ENSG00000255073, RNU6-1177P, KCNIP1-OT1, ENSG00000280232,
FBXO25, ENSG00000268784, LOC105274304, TXNDC16, ENSG00000253695, RPL31P25, CCDC78, HMMR, AC010198.1, LMLN, ENSG00000258570, SNORD38A, OLFML3, ENSG00000267952, IGSF9B, ENSG00000234863, RNPC3, ZFAND3, PARK7, NEMP1, SLFN12, SRC, MAP3K11, NAXD, RPS28,
AL138767.3, AC130456.4, RPL11P1, AC004930.1, LINC01730, LHFPL4, ENSG00000162840, PRPF39, ENSG00000279222, LOC105375753, SACK1F, AL137060.3, DEFB129, AKAP6, SLC12A8, DELEC1, FEZF1-AS1, GTF2I, LINC02140, CDPF1, CELF5, MIR148A, SDCBP2-AS1, RACGAP1, MIR3178,
ENSG00000259717, GIMAP1-GIMAP5, PPP2R5E, CDHR2, DRC10, ENTREP1, AC111170.2, AC091045.1, SELENOP, ACKR1, SIRAL2, MNDA, ENSG00000253650, SAMD8, AL365356.3, SYNPO, AL591503.1, HEXA, ZNF493, EFEMP2, ROR2, HYI-AS1, HNRNPA0, ZNF48, HSF4,
ME3, MMRN2, RANBP17, RGS9BP, CYB561A3, MMP28, RNU6-988P, ENSG00000278922, LOC101927468, FIS1, CCDC110, GLS, RPL38, RNPS1, OR1H1P, MROH5, NPHP3, ENSG00000215878, ENSG00000253720, C11orf65, WARS2, STOML3, KCTD7, ENSG00000196605, METTL3,
ENSG00000271707, ENSG00000206417, RPL39P16, PIGC, LOC101928796, YIPF4, DYNLT2B, ENSG00000262302, FAM187A, MSMO1, URM1, LOC105374593, SERGEF, OXLD1, AC087623.2, RNU2-11P, NDUFAF7, PRKRIP1, ENSG00000256372, BTBD10, ENSG00000171714, TTPAL, SPRED2, CSTF3, SIAH1,
AP001453.2, RALGPS1, SACK1H, ENSG00000280064, ENSG00000196826, RICTOR, ATXN7, LIX1, AC108488.1, TUSC1, AC011595.2, FBLL1, VARS1, TDP2, ENSG00000279271, RN7SL337P, RALGAPA2, ENSG00000228933, ENSG00000280284, PSAP, ENSG00000227201, ENSG00000257503, AC090630.1, FSAF1, NTPCR,
MYOCD, TRIM6, DMAP1, AC008250.1, WDR83OS, AFF1, ZNF727, ZNF143, RNU6-1236P, CD68, ZNF672, RNVU1-34, SPRYD4, MGMT, PTGIS, CNMD, DKC1, CBX5, PSEN1, LOC101927269, VIM, ENSG00000267317, ERCC3, AC011471.2, COMMD7,
ACOT11, SAT1, FOXH1, AC008734.1, SLC23A1, RREB1, ENSG00000279161, PAWRP1, NCAPH2, CCNDBP1, LARP7, DUSP14, LOC101927575, ANO1, ELAVL3, ENSG00000255094, ZNF718, VPS33B-DT, LIME1, ENSG00000228327, FLJ33534, RPL31P58, SSBP3, HSPA8, OR5BQ1P,
LRRC59, DNPEP-AS1, KDELR3, LINC01558, RNA5SP27, TRIM45, MIR889, DLGAP2, INKA2, SGCB, ENSG00000251298, INTS1, IFT56, WDSUB1, ZNF596, SC5D, ELL3, HR, PLK5, LAMB4, UBE3D, AC026495.1, STAT2, POU3F2, XKR9,
AC011374.1, LRCH3, AMT, LRR1, RPS15AP3, PAOX, ENSG00000259080, ENSG00000279181, FRMD4B, TMEM38B, CPT1A, HDHD3, TMED1, RN7SL582P, ENSG00000230061, EXOG, ENSG00000271380, ARSK, MIR5700, ENSG00000238061, OGG1, LOC101927143, LANCL1, LNP1, SCARNA13,
AC025262.1, MIR1302-3, ZNF385A, ENSG00000273961, CRTAP, PIP5KL1, PEX12, LINC00323, STRN3, ADCYAP1, ENSG00000171570, PROSER1, RNU6-1234P, EXOC8, CCT6P1, COL6A4P1, ID2-AS1, GLCCI1, CCER2, FERRY3, ENSG00000280032, ENSG00000224783, FBXL2, EPHB2, TAPT1,
ALG2, SEPTIN7P11, CCDC194, ENSG00000279306, ENSG00000249249, CALHM3, LMAN2L, ZNF124, HS3ST1, EPS8L1, MADCAM1, ZNF578, SSR1P2, ANXA1, HLA-DMA, AP5B1, ENSG00000256502, AC005828.4, ZBTB21, PLEKHH3, RPL21P29, LINC02870, MRPS34, RPL23AP5, ENSG00000236816,
THEM6, ENSG00000179141, DYNLL1, ENSG00000267713, CCDC42, GNRH1, DCAF7, DCUN1D1, COPS9, VIM2P, PHKA1, POLR2F-AS1, ADGRV1, UROD, AADAC, ENSG00000272502, HDAC6, C5orf24, DNAJC1, L2HGDH, ARGLU1, LINC00877, TRMT10BP1, SULT6B1, GMFB,
RPS3AP49, TXLNG, AP005131.4, RFTN1, AC078880.4, RPL23AP89, PEG13, TIMP2, BIRC6, TXNL4B, EGFLAM-AS5, AL022313.3, ZNF660, ENSG00000226133, DSCAM-AS1, ENSG00000236354, SFMBT2, PID1, FIBCD1, ENSG00000229358, LINC01089, LACRT, CFAP58-DT, ENSG00000267282, ADAMDEC1,
LSAMP, SCNN1D, LINC01486, ENSG00000105793, ENSG00000259093, AC044839.2, METTL25, LOC100131939, ENSG00000221514, MLF1, CTDSP2, DNAJA2, TMEM109, BSDC1, CAPN10, KLHL42, LAMC3, SCMH1, FAM86C2P, MKKS, ENSG00000259409, SLC35H1, RHBDD3, ENSG00000215838, PTGS2,
CLK3, ZFAND4, AC026401.2, TMEM14B, ATG13, RNF217, GPR155, ENSG00000236257, COL3A1, ENSG00000218018, LINC02954, PCF11, TMIGD3, RNASEK-C17orf49, ENSG00000279154, STMN3, BTAF1, ENSG00000236822, NUP88, ENSG00000253330, VAMP5, CYP27B1, ENSG00000224761, ENSG00000224680, GTF2F2,
TIAM1, LNCTAM34A, LRRC27, LOC100128373, EREG, RBM12B, PDIA5, ZNF470, USP2, ZNF3, ELFN1-AS1, DCTN2, ABCC5, PITPNM1, LIPH, GPAA1, IKZF4, RPS3P7, GPCPD1, ACSL5, CTBP2, PSME3, ZNF142, WTAP, AC004233.3,
ZNF808, SPRYD3, SLC25A35, DNPH1, NTHL1, H3-3A, NTF4, ENSG00000265888, ADGRF5, LOC124901612, ZGLP1, CFAP74, PTPN13, NFX1, TRDN-AS1, SULT1A2, DDX41, RIMS2, RNU6-103P, ENSG00000234564, RPSAP1, GAB2, AL138916.2, ENSG00000225990, AC004594.1,
CLIC5, RPL22L1, CPB1, MANSC1, GSTA3, AC139149.1, MEGF10, NDUFS1, PDE2A, SAMD4A, ZBED8L, ENSG00000231541, RNF41, THSD7A, ENSG00000260037, USP6NL, ENSG00000232104, VGLL3, ADCY2, AL391097.2, MIR3115, SH3BP2, ARHGAP10, TMEM167B, USP7,
LINC02542, ENSG00000175741, RN7SL713P, MIA2, ENOSF1, TAF11, GABBR1, FBXW2, MIR539, CR1, RNU1-38P, MIR4498, ENSG00000279464, ABHD18, LOC107984948, AHSA2P, ENSG00000228814, VPS9D1-AS1, CASZ1, SGO2, PRSS35, IRAG1-AS1, NMT2, PCBP2, TAS2R40,
ENSG00000280778, WDR97, RBBP6, NDUFA6, CNTN5, MTND5P8, LOC100421558, ABCA3, ARHGAP33, CLCN2, CLIC2, SPMAP2L, TRIM47, SLC19A3, ENSG00000226803, BKGD, LOC124905013, HROB, RIPOR3, FGFR1, PRG3, AC000068.2, COG6, LHX1, MAP1S,
HADHA, ZFYVE21, LOC100128059, GANAB, MIR4512, DNAJC3-DT, CST12P, PHF11, DTWD2, ALDH16A1, PRRG2, HSH2D, MIA, TATDN2, ENPP3, UPK1B, SLC16A5, ZNF320, BACH2, TERF1, LHX4, FAM204CP, TPRKB, CARS1, AC005537.1,
AL139286.2, NDUFA10, ATP5MC2, LINC02029, ENSG00000245281, HACD4, ENSG00000283430, MRPL34, MAD2L1, WASF1, AL512604.3, EPB41L5, ENSG00000226066, RNA5SP112, ENSG00000226285, ZNF561-AS1, ENSG00000196741, SPATA17, C6orf52, SMYD3, FAM13C, EIF2B3, A1CF, PRKAA1, MARK2,
AP002815.1, MON1A, LOC105375878, NUCB1, EGR2, ENSG00000230604, RNU5F-8P, SMARCAL1, ENSG00000274154, RCBTB2, ENSG00000266865, CD274, AL021026.1, EMC6, C7orf78, RPTN, PDCD2, MIR4654, MRPL19, GLIS1, MIR4505, ENSG00000229723, TMEM198B, NUB1, RAD51AP1,
ICAM5, LCE3E, RN7SL832P, RASSF7, ZNF800, ENSG00000105889, ZMIZ1-AS1, GOLM1, ENSG00000235186, SERPINF2, WDR33, ENSG00000234713, SLC39A5, LINC01336, SOX2-OT, ENSG00000260488, YJU2, RNA5S17, LOC100419319, ZNF785, ZNF724, GLDC, ENSG00000254119, PARPBP, NEDD1,
AC027807.2, MAP3K4-AS1, AC117498.1, RN7SL2, ENSG00000261522, RANBP6, NUP210L, ARHGAP30, LOC124902940, PSMG2, ENSG00000243501, ENSG00000244513, SDHA, WDR25, LINC01609, ENSG00000240790, GYPC, SLC7A6, PRR36, AL121985.1, AC005480.1, ZNF408, GARIN5A, ENSG00000250195, AC096577.1,
R3HDM2P2, SLC4A7, AL158151.3, GNE, LINC02420, MIR3665, SPACA6, ENSG00000245059, DOCK9, ENSG00000278938, HACL2, ENSG00000262099, ENSG00000226415, MRPL3, TRAPPC2L, IPO5, ABCG4, CEP170, LACTB2-AS1, FAUP4, RASSF1-AS1, MTND4P24, TEFM, AL359706.1, LY6H,
AC011815.2, FKBP4, TMPOP2, NUP62CL, CHGB, DNHD1, AC087276.2, CCNQ, ENSG00000277583, PALS1, AC136777.1, AC005841.1, MEIG1, AC068672.3, IPO9, BTBD7, SYTL3, KCTD5, ENSG00000227508, GRAMD1B, BOD1, AC104461.1, ENSG00000270654, H3P34, TRHDE,
AC119677.1, LINC03095, COA5, AL355075.4, RGS18, TRAV8-6, FLVCR2, ARMC1, CC2D2B, PSME3IP1, TCEAL8, LARP6, ZMAT3, MIF4GD, LMBRD2, MIR604, APBB1IP, IPO13, GBP1P1, ENSG00000232044, SELENOF, AC026333.3, ENSG00000226166, U2SURP-AS1, DNAJC3,
DAP3, ENSG00000247324, ZNF775, RN7SL847P, AC006299.1, CDC50A, UBA5, AL121757.2, ATP5PO, FER1L4, IL5, HIPK1-AS1, CD33, TMEM106B, N4BP2L2, RNA5SP452, MYL5, FBXO28, TP53INP2, ATP6V1D, RBM45, VDR, FRAT1, GCNT2P1, RN7SL187P,
TNFAIP8, ENSG00000237645, LINC01217, TMTC4, MYO5C, ALDOB, AC090181.2, IGLV8-61, AC008569.1, OR9S24P, ENSG00000263585, IDH3A, RGPD8, RPUSD1, SPTBN5, MYBBP1A, PPP6R1, GOLGA2, ENSG00000226261, ATP13A3, MRPL37, SELENOOLP, KLHDC3, AP000350.7, TM7SF3,
PI4K2B, RAB30-DT, AIM2, ZFAND1, ENSG00000216687, ENSG00000236292, MYG1-AS1, NIT1, SNCAIP-AS3, SNORD104, AC007405.2, TRG-AS1, AL354936.1, OXGR1, ENSG00000281359, GTF2A1-AS1, RPS23, ENSG00000232022, CXCR6, AL358781.1, STEAP3-AS1, ANAPC15, ENSG00000224441, AC243965.2, ENSG00000224795,
ZNF606-AS1, TMEM184B, AC012409.4, AC091133.3, TNPO1, C16orf46-AS1, AL365181.3, AL162231.2, TYW2, TOE1, FOXRED2, SH3RF1, SECISBP2L, ENSG00000229386, DARS1, LINC03084, CD37, ATP13A4, AL109811.4, MTERF3, METTL6, ZXDB, CCDC102A, AP003031.1, LINC02259,
DCLRE1B, LOC124904721, BEAN1-AS1, TBCB, ENSG00000223812, LINC01451, VPS25, MIR30D, DHCR7, PAIP2, AIFM1, MYBL2, AC242426.3, COPS7A, ENSG00000279125, ENSG00000249135, EIF4E1B, LEF1, PRKAB2, ENSG00000277460, ENSG00000261002, ENSG00000233891, VPS37D, ENSG00000254373, GADD45A,
ZNF77, LCE3B, RNFT2, TMEM134, NIPSNAP1, ENSG00000254274, ZBTB20, ENKD1, ENSG00000229766, SELENOO, VN1R66P, EFNA5, POM121C, MBOAT2, TULP4, AL449266.1, TMBIM4, AC126696.1, TEX26-AS2, RTN3, OR5AM1P, ERICH6, FAF1, RF02164, LOC124900554,
JAK1, GGCT, CRISPLD2, ENSG00000271040, LINC01822, ENSG00000277828, PPIAP51, HOXB-AS3, ENSG00000255641, AL356740.1, LUC7L2, SNORA63B, ZNF614, OSBPL11, SLC25A10, TMEM11, TMEM275, VAC14, ENSG00000245468, GNA13, RPS2P32, PPP1R15A, ENSG00000268643, SLC25A26, ZNF79,
NTS, ASPSCR1, ZNF688, CEMP1, AURKA, GCLC, LINC02271, MRM1, MIR138-1, FOXM1, PTGES2, MOSMO, LRCH4, LYG1, WWC2, DGUOK, MIOS, TRIP12, DMTF1, MAGOHB, AC073050.1, ERBB2, TMEM200B, AC125603.3, ZNF26,
CASTOR1, LINGO1, CERT1, RNU6-759P, AC007663.3, PRUNE1, ENSG00000280312, GCSAM, ENSG00000279372, AL009050.1, CDC123, MIR3646, ZC3H13, RBPMS, P2RY13, DAND5, RNA5SP450, MBTPS2, ENSG00000235997, MALRD1, RN7SL612P, CARD9, AL033384.1, AL122035.2, RNF170,
ZNF135, B4GALT2, SPAG5, TMEM41B, SNAPC5, ENSG00000235756, DDX4, PADI2, CLSTN1, SUMO3, CEBPB-AS1, CDC25C, HILPDA-AS1, LINC01134, ENSG00000256646, ENSG00000272869, ENSG00000268660, LOC124902045, MRPS7, LINC01322, LINC00926, RNA5SP146, RAB4B, FOXRED1, VCPIP1,
AC093157.2, SIDT1, ANXA11, AC025539.1, AGPAT5, PURA, CELSR3, ENSG00000243403, AC110011.1, AC006115.1, FAM234B, RPL35A, AC025244.2, ZBED1, AC022211.3, ENSG00000248999, AC008403.3, ENSG00000258655, FUNDC1, METAP2, KHSRP, RPL9P30, PSMD6, RER1, ENSG00000227038,
PCLO, SELENOH, TMEM161B-DT, LINC02288, EEF1AKMT2, ENSG00000223819, AC127024.5, B3GNT3, AQP7, ENSG00000227295, MRPL4, KLRK1, CST2, RFK, PRR13, PRRC1, LINC00972, COPB1, R3HCC1, CUBN, ENSG00000248159, AC063977.6, TRAPPC3, ENSG00000278977, AC110767.1,
CLN8, MIR7849, MAP4K1, MIR4669, LTV1, ENSG00000278773, ANKRD34B, ULK1, MIR1273H, ANLN, ENSG00000275613, LYRM4, IFI27L1, HPAT5, ENSG00000261242, AC136475.5, BFSP2-AS1, LINC01347, TBCK, FLJ16779, DDX10, ZNF776, PPP1R8, EPN3, RAD51D,
GIPR, RNU6ATAC41P, ENSG00000184414, RNVU1-2, ENSG00000236908, LAX1, CARMIL2, SNX32, PSKH1, TFF1, GRK3, ENSG00000283663, PIK3R6, ITGB2-AS1, EBLN3P, SRP9, FAM86KP, PRPSAP2, CNTNAP3, NFKBID, ZNF407-AS1, TRAV8-1, LINC00680, IL20RB, HNRNPA3P14,
RPL7AP82, ENSG00000269082, ENSG00000230021, RPL7AP44, RPS26P9, NMNAT1, KRAS, FAM135A, FAM50A, ENSG00000231503, SIX5, COL17A1, YME1L1, ENSG00000213872, FHDC1, SPN, PNN, ENSG00000249829, FTL, STAM, ENSG00000279500, PAM16, TEX38, NOL8, VMA12,
DET1, ENSG00000223478, ENSG00000275826, COPRS, FZD7, ATP6V0CP3, SCAANT1, AC067750.1, AC008764.6, TMEM140, ASPDH, NCBP2-AS1, SSTR1, ENSG00000242267, ATG101, F2RL3, ENSG00000236591, PLPBP, TSC22D2, OSTF1, GALK1, PSG3, CLDN14-AS1, RNA5SP295, DVL2,
ENSG00000217824, PITX3, PDPK1, STON2, PALB2, ZFAND6, ENSG00000264058, DPH1, VAPB, PRMT3, SLC35D3, RBBP8NL, PMCH, SLC39A8, SNHG3, MTND5P9, FAM86B3P, AREL1, SCAPER, OR56B4, TEX22, FAM234A, SF3B6, GLIPR2, LGR6,
CIC, CDC25B, UIMC1, NSUN6, RAB6B, ZBED3, VWF, ENSG00000225170, C1orf54, BYSL, FOLR1-AS1, VRK3, ENSG00000275540, MIR7106, SLC35D2, ENSG00000217786, DHX29, PLLP, LINC00396, WWP1, BBS2, ENSG00000225650, AL133268.2, LINC02877, IQGAP2,
ENSG00000258539, LRRIQ4, IGDCC3, ZFP91P1, UCHL1, OR8F1P, EXO5, CCDC159, SLC68A1, PARLP2, YAP1-DT, LINC00240, ENSG00000272734, AC091212.1, DIO2-AS1, ZNF429, THSD7B, ENSG00000229970, ENSG00000233672, JHY, LOC102723834, PCDHGB6, C14orf119, RNF31, HPCA,
RN7SKP210, SOCS2-AS1, OTOG, AC062004.1, RCAN2, AL139384.2, ENSG00000231123, ENSG00000259564, ANKRD26P4, SPECC1, ENSG00000277447, IQGAP3, NRROS, FTLP10, ZNF518A, USB1, USP20, ZNF528, MAPDA, OR52V1P, AC136475.3, SLC5A10, PRKG1-AS1, ENSG00000255585, GUSBP2,
ODF2, PTAR1, ENSG00000214826, AC067817.2, WRN, AC123595.2, DENND6A, SLC1A2, ENSG00000259201, RABGAP1L-DT, HS3ST5, TOMM70, MIR4706, OR2D2, UMPS, RNU6-1015P, MIR199B, MIR122HG, DNAJA2-DT, NPM3, RN7SKP177, SLC38A11, SEPTIN10, MT-ND5, AL162171.1,
AC135048.3, SLC16A7, ENSG00000258568, KIAA0586, G3BP2, COPB2, ZNF532, MIR4432HG, ANGPTL2, AC024475.1, MVK, FAHD2A, RPUSD3, GDAP2, KIF11, RMND1, PLSCR2, RNU2-35P, TRIM40, PTPRZ1, ENSG00000245330, RPL23, DLST, ENSG00000257336, CDKN2D,
TUT4, GALNT3, STARD10, FIGNL1, RANGRF, BACE1-AS, ITIH1, ZNF570, AGO3, SCG2, ENSG00000250508, KLHL12, PER1, ENSG00000223403, RPL32P27, LINC02609, P2RX5, SLC9D1, AL355994.3, ENSG00000279073, EIF4G2, CCNA1, UBXN10, GAPDHP47, ARHGAP21,
INPP1, CIMIP2C, VPS4B, KBTBD6, RD3, CRYBB3, AC010336.3, LOC400622, RN7SKP206, CFAP100, LOC100422382, RRP36, MIR6856, ENSG00000224129, NDUFV3, WFDC11, CCSER1, PRRT4, UPF3A, NOTCH2, XKR5, POLR3GL, CXCL10, RAC1, ENSG00000225216,
ING1, INSIG2, FNBP1L, PSMD8, HMGB1P5, AC007423.1, RUNDC3A, ENSG00000234272, DAAM1, RHEX, PLA2G10IP, TIRAP, ENSG00000257680, PIK3CG, FAM133FP, CFAP20DC-AS1, RNF13, SIT1, H1-9P, AL390243.1, TRAK2, LDLR, UFSP2, AC018761.2, ZNF816,
SLEAR, PDS5A, ENSG00000245261, NAP1L4, NAMPTP3, MAP3K3, RHBDF1, ENSG00000257489, AC018761.3, WASHC2A, CXCL11, AC105137.2, LGALS9, SNORD34, SNRPA1-DT, SCN9A, AC008115.3, TMEM205, PCGF6, AQP9, CCR10, ENSG00000253834, GATA3-AS1, AC245140.2, RNU6-727P,
RBBP5, PHLPP1, LEMD1, LOC124900217, PRSS57, LINC01270, MRPL9, TMEM69, STN1, DAO, ENSG00000230946, ENSG00000249924, RNF14, SDF4, RSRC2, DLX2-DT, PDZK1IP1, AC104662.2, TXNRD3NB, ENSG00000279063, RBBP9, AL161729.1, AP001972.4, ABHD17B, LOC124902923,
PTK7, NADSYN1, ENSG00000232118, PDK3, PCNX1, ENSG00000218834, KCNS2, AC110285.4, DNAJC24, CRLF2, AC092839.2, IRGQ, PDHA1, HM13-IT1, VDAC1P13, PATL1, ITGB6, AC005154.3, XRCC1, TMEM82, TOR4A, PHF8, ZNF446, LOC105370489, AL359551.1,
SORL1, TSSK3, ENSG00000236861, AC105393.2, LINC01929, RNA5SP442, ENSG00000132832, APOBR, MIR1282, LINC02248, DCDC1, MRPL51, FAM218A, XNDC1N, ZKSCAN2-DT, ZNF567, LINC01278, DIMT1, EME1, CDH24, CFAP418, KANSL1, ENSG00000225264, TBC1D9B, DYRK4,
H2BC20P, TRPV3, UBE2E2-DT, RC3H2, ARF4, IGHA2, SHC4, EMBP1, ENSG00000226580, AFDN, MAN1A1, UBE2I-AS1, C6orf132, SLC12A6, ENSG00000226756, MAN2B1, ACAA1, CDC37L1, AL121904.1, AP005120.1, MT-TN, ENSG00000215146, ENSG00000264970, INTS4, FBXO5,
SBF2, DNAAF5, DCTN6-DT, TMEM177, RPLP0P2, ENSG00000270775, VRK2, UPP1, LINC00336, SHQ1, ZNF726, ENSG00000260219, ZNF564, AC108002.1, FMO5, LIX1L-AS1, RNVU1-3, AC039056.2, RNA5SP243, AP3B1, ATP13A5, GARS1, TRADD, GOLPH3L, ENSG00000213362,
PI3, ENSG00000277119, TMC5-AS1, SCG3, IL27, SNX13, ENSG00000279407, GCDH, GJA5, HNRNPA3, LINC00958, ENSG00000223899, LMO7-AS1, CDKL1, PTPRC-AS1, POLR2J, KLF6, LINC02790, ARHGEF26, TCEANC2, TMEM260, AP2B1, PBX3, SNHG16, ENSG00000256566,
AC104564.2, LMBR1L, FREM1, LMO1, GRIN1, CLXN, ADAMTSL2, PGBD5, RNF111, SOD2P1, IGFBP7-AS1, AGRN, TRAPPC6B, AP001107.2, APRG1, PRDX3, MPND, ROBO4, GPATCH4, ENSG00000279410, ENSG00000235015, SLC66A2, SMYD5, IFITM3, TPH1,
AC001226.1, SHOC2, CDC42SE2, CKAP2L, ENSG00000223538, TRIM37, ENSG00000237099, BABAM2, MIR1208, CHKB, GATB, LOC124902105, ENSG00000278708, LINC01303, BORCS7, TRGV7, WDR5, ENSG00000265257, ZNF341-AS1, ENSG00000257645, ENSG00000250692, FASTKD4, UNC5C, MGAT3-AS1, SEC61A2,
KIDINS220, TFDP1, ENSG00000254192, TUBB2A, ADGRL2, FBXL13, LOC124900268, OR10AA1P, THNSL2, ENSG00000261067, NDUFV2-AS1, VEZT, AC021860.1, IFITM3P2, BRAF, RHOXF1-AS1, LOC124900453, PIK3CA, SAMD9L, MYO9A, SLC1A5, LINC00656, CCSAP, LOC100996437, MIR6796,
CFP, CACUL1, HLA-K, NME5, HARS1, STX3, LMOD2, CCNT1, CMYA5, HOOK2, KLHL7, POLR1G, TRAF3IP2, HAVCR1, NEURL4, RGMB, IFI44L, ENSG00000236153, MIR4257, RPL7P30, ICAM1, STK33P1, ITGAD, LPAL2, CLDN10-AS1,
SPTSSA, ENSG00000279269, GTF3C1, ENSG00000231884, AC004257.1, ATP5F1B, LINC02226, RNU2-33P, CHMP4A, COL23A1, FAM219A, ENSG00000234494, ENSG00000282278, DSP-AS1, AK6, AC104129.1, IGSF11-AS1, TASOR, ENSG00000262481, WDR77, TSPAN16, GMPR, GTF2H2C, MON1B, ADGRD1,
LINC01093, BNIP3P18, SNORD35B, EPB41L2, NUCKS1P1, SEMA7A, GTPBP8, ENSG00000223620, USP25, FIZ1, AGPAT4, PFN4, HDHD5-AS1, PFDN4, AL355303.1, CASP1, AC131159.2, ENSG00000272192, TNFRSF18, LOC124906209, GGA2, AL133372.3, MATN4, TRIAP1, TNRC6A,
TRNT1, BRK1, DUSP2, MCM10, CYP1B1, ENSG00000224235, AC018814.1, PCNA, GPR150, GDA, TMC3, ARHGEF18, CDIPT, AC026462.4, THUMPD3-AS1, PLCB4, MS4A14, ENSG00000268107, TSPAN19, RCBTB1, ZNF280D, RAB15, LOXL1-AS1, RN7SL303P, SETD5,
KCMF1, GC, NDUFC1, TMEM126A, UXT, NEK10, AC004083.1, LOC115308161, ENSG00000235628, LLGL1, MRPL38, CRAMP1, MCEE, RAB9A, AF001550.1, CAMP, AC018450.1, ZNF639, REPS1, R3HDM4, FSCN3, OPTN, GMEB2, APOBEC4, C9orf43,
EIF3M, SLC39A2, ENSG00000203497, PIRAT1, AP3B2, ZNF165, TASOR2, RUNX2, RBFOX1, COMMD6P1, RPS15P5, ENSG00000148362, AP005202.1, ENSG00000280852, ENSG00000260342, ENSG00000235052, PRR9, ODAD2, DDB1, RPL36A-HNRNPH2, AC114271.1, ENSG00000204685, LINC02391, AC006449.6, BBS4,
ITGB5, BCKDK, SLC16A14P1, LYZ, STX7, SETX, ENSG00000273570, MKLN1, WHAMM, LOC124905258, ENSG00000205361, PRPF31, ENSG00000250507, EPHA4, DBF4B, TRIM8, MTOR, UNC119B, ENSG00000272967, HDAC3, UBE2D4, ACSL4, NDUFA12, SYT15, LOC391711,
BEX3, SNORD50B, MGAT3, DNAJA4-DT, LOC124904687, CLIP2, CNOT1, MIR551A, SNHG11, CLPSL1, RGMB-AS1, TLR8, RHNO1, MTMR1, KLRK1-AS1, NDUFS5P2, AC105020.6, AC025165.5, HMGB3, FCER2, RMP64, GPR137C, ENSG00000263551, PROZ, SMOX,
SLC38A1, GRAMD2A, LINC00922, NVL, ARL3, ENSG00000252139, SERPINA1, PARP16, HPX, CDC42BPG, GNAI1, LINC01888, LBR, ENSG00000278275, AL139807.1, ENSG00000235323, ETV4, ATRX, FANCE, GRM1, PHC3, LINC02815, MIR27A, TAFA2, ARPIN-AP3S2,
NUDT21, CISD1, WDR4, AC005899.3, FN3K, LOC124904544, LOC124900339, COA6, TM2D3, MSL1, ENSG00000256591, PALMD, DYNC1LI2, ENSG00000213262, NAT1, MFGE8, SUPT3H, ZNF252P, CFAP65, DTD1, MKRN3, EDC3, ENSG00000263293, CCDC92B, MANBAL,
ENSG00000260851, LPCAT4, TMT1B, GRM6, NDUFB4, MIR99AHG, DROSHA, LOC100420119, ZNF721, GINS1, PKIB, RNU7-121P, WDR37, EEF1GP4, ENSG00000236751, SALL4, TACO1, LOC105377858, SPRYD7, ENSG00000259334, ZNF713, RN7SL837P, AC093503.2, MIR3162, FIRRE,
AL035420.3, MAP3K2, HNRNPDL, HSPB2-C11orf52, MAG, ZNF687-AS1, GLULP4, EML2, TMED8, ENSG00000261779, UNC5B, ENSG00000228962, PCNP, Z98752.4, DNMBP, PA2G4, FAM81B, THBS1, GATAD1, ENSG00000254150, CCL26, PLEKHA2, WNK1, CFAP210, SENP3,
DUSP5, ENSG00000217372, C4BPA, ENSG00000236617, RNF40, NMU, GRHPR, ENSG00000277469, VPS16, LEMD3, LOC105371279, MIR7977, AHI1, BIRC2, ZNF358, P3H4, CGGBP1, CCAR2, AL358473.1, ENSG00000276470, AC022154.1, INSL6, LOC124901499, PPP1R12B, AC015911.2,
MIR4726, DEDD2, ENSG00000249333, ZNF195, NDFIP2, AKAP19, TLN1, SEZ6L, 7SK, RBCK1, GDPD1, DOCK7-DT, MTND1P15, OPALIN, POLR2J3-UPK3BL2, POU5F1, STXBP4, EML6, USH2A-AS2, IL37, ZNF839, RPS24P4, ATG4D, TMEM86B, BMP6,
LRP8, PBRM1, ENSG00000259315, ENSG00000244619, GOLGA8A, SLC25A1P5, NPIPB8, CREB3L1, FLOT1, CACNA1D, MIR2052HG, MAP2K6, SH2D5, UGT8, PLEKHO2, SIX2, ENTPD8, ENSG00000228525, FUT5, CPSF6, DDX60L, MTATP6P25, PIGN, SNORD45C, RCL1,
AL512408.1, GM2A, MRPS11, ENSG00000150732, TIALD, ENSG00000214405, ENTPD1, SS18L2, TMTC3, RNU6-1227P, ENSG00000257331, GSN, DES, C8orf76, SYS1-DBNDD2, PPWD1, QSER1, TIA1, CTSD, CDK5RAP2, GNB1, LINC01366, ASB5, LIPT2, EZR,
FAM193B, SLAMF6, PAK1IP1, PPARG, KCTD9, PTPN23, SAMD11, ZSCAN32, TMEM176A, MTND6P24, ENSG00000255427, ZNF618, Z94721.1, DDX50, BCL11A, LOC124903852, BUD13, ENSG00000231304, ENSG00000223653, CRB1, ENSG00000232917, CILK1, LYRM1, LINC02458, CCDC82,
MX2, NUDT16, LOC124900414, ABTB1, MIR4757, H3P11, COQ7, OSTC, ENSG00000266929, RNY4P30, MIR3660, NOTUM, LCORL, DSTN, C1QC, MEN1, CCDC32, MRNIP, RN7SKP68, SLAIN1, YTHDF1, RBBP4, FAM237A, LOC101926907, MIR345,
AC026202.3, CCDC70, FANCA, JADE3, ZNF107, DST, KRTAP4-4, PIGH, ANKRD13D, ZIM2-AS1, ENSG00000273596, C3orf38, KLK11, CHIC2, PARD6A, ENSG00000224162, ENSG00000272721, RTL8A, ENSG00000280904, ENSG00000225511, ZMYM6, RNF144A, AC147067.1, MSH6, AGK-DT,
PRR5, CEACAM6, TRGJP1, ENSG00000233547, AC008494.3, NR1D2, TRIM3, KMT2C, GPR158, CYB5R4, MYCBP2, ENSG00000230295, ENSG00000279692, AC002456.1, PRIM1, LINC01847, AL451105.2, ENSG00000255432, EXOSC1, FN3KRP, LOC124905067, ENSG00000274322, ZNF557, SLA2, AL358972.1,
TEAD2, TRIM22, SETD6, PLEKHG7, NIPAL2, AC091271.1, ADAM10, WIPF1, ENSG00000249096, FBLIM1, ENSG00000260908, TMEM120B, NPC2, MIR6737, ECHS1, LSM7, FBXW5, ENSG00000271358, RN7SKP145, GPRACR, ENSG00000225463, ENSG00000238077, ERO1A, SAMD12, SLC17A9,
CHTF18, GINM1, DENND5A, LNC-LBCS, P3H2, LOC124900380, NT5DC3, PSMB6, AC078909.1, TCF4, ANKRD63, OTOA, MRGPRG-AS1, RIMS3, TTC12, ENSG00000233797, RNU4-71P, ENSG00000235522, SYT17, AC025265.3, FAM3A, ZNF354B, LOC107985688, AC008543.5, AHCYL1,
LGALS3, MIR548H1, SMAD3-AS1, TTLL13, DEFA5, TMF1, ENSG00000271395, LINC00706, ENSG00000224078, IFT52, CHDH, ACSF2, MSANTD4, CRIPT, LOC124900890, CORO6, ZNF8, ENSG00000270332, ENSG00000232380, LINC02122, AC080078.2, CTPS1, MTF1, CPA3, ENSG00000241228,
POLR2J4, ZNF587B, ANPEP, PPIB, AKNAD1, CACFD1, MAGI1, DHRS11, ENSG00000253971, ENSG00000275157, EIF2AP4, ENSG00000259363, APPBP2, PARP2, RN7SKP287, MLXIPL, ATAT1, CALR3, PLEKHA7, P2RY12, LYRM2, CENPP, ENSG00000277192, ZFYVE1, UTP15,
MTND5P7, ARF1, AC090360.1, IAH1, RPS19P1, ADM, RN7SKP292, SNX25, ENSG00000257604, MTPN, ENSG00000275386, PABPN1L, PARP9, NPBWR2, TMSB4X, GRHL3, ADAM28, ENSG00000259675, ENSG00000278334, ARHGAP11A, AC061975.7, EMILIN2, MIR376A2, ENSG00000271857, SNAI3-AS1,
ICOS, BCAT2, ENSG00000242759, AC137590.2, MBL1P, PTGR2, LINC02356, ACAD9, PARP3, PABPN1, SRPRA, ENSG00000270778, CFH, PARP15, NCBP2L, ENSG00000269460, AC104532.2, ENSG00000243584, ZNF829, ENSG00000272374, CHD7, DMXL1, PLAT, ARHGAP29, STK17B,
ENSG00000220505, ENSG00000240813, IL17RC, TTC39A, INO80B-WBP1, SNORA48, ENSG00000224321, MFSD2A, KCNJ4, ATP6V1B1, ENSG00000260282, WDR76, CHIAP2, WDR41, PCDHGA9, AGPAT2, LOC105373974, ENSG00000275198, DCLRE1C, TBCD, ENSG00000238055, LINC02026, LINC02273, AC012306.2, CCDC88A
